Gene set: MP_DECREASED_OXYGEN_CONSUMPTION
Species: Mus musculus
Database: MSigDB 2026.2.Mm, Mammalian Phenotype Ontology
Description: less than the normal rate at which oxygen enters the blood from alveolar gas; this is equal in the steady state to the consumption of oxygen by tissue metabolism throughout the body
Exact source: MP:0005290

Members (70):
Gm26330 Ndufa1 Acsm3 Kdm3a Opn3 Ppargc1b Sln Ctf1 Hoxa11os Hilpda Cyp4x1 Selenov Sirt3 Ncoa3 Npy1r Acot13 Pon3 Pitrm1 Ppargc1a Hrh3 Lepr Mpc2 Nmu C2cd5 Gcgr
Ccar2 Ncor2 Ces1g Gpd2 Immt Apln Ceacam2 Gyg1 Tbc1d4 Ucp1 Zeb1 Lep Sqstm1 Leap2 Il18 Ppa1 Cox7a2l Impact Pomc Cspg4 Mc4r Mrps34 Ffar4 Ffar3 Cep19
Gnas Mir485 Thrb Angptl6 Ccdc80 Oma1 Cisd2 Prdx5 Egln2 Brs3 Serpina3c Ostn Pnpla2 Npbwr1 Letm1 Neu2 Bscl2 Cdk5rap1 Fgf21 Epo
